# hindgut submucosa

Organism: Mus musculus
Source: Alliance of Genome Resources curated wild-type expression
Aspect: anatomical structure

Genes expressed here (2):
- Col6a1 (collagen, type VI, alpha 1): (TS23, immunohistochemistry) PMID:29196262
- Fn1 (fibronectin 1): (TS23, immunohistochemistry) PMID:29196262

Identifier: EMAPA:27069
Parent terms: part of hindgut
